Organism: Sus scrofa
Source: Gene Ontology annotations
Aspect: biological process
Evidence codes: IEA electronic annotation

Genes annotated directly (1):
- PKD1 (polycystin 1, transient receptor potential channel interacting): involved in, IEA

Further genes annotated to more specific terms (1):
- AQP1 (aquaporin 1)

GO term: metanephric proximal tubule development
The process whose specific outcome is the progression of the metanephric proximal tubule over time, from its formation to the mature structure. The metanephric proximal tubule is a metanephric nephron tubule that connects Bowman's capsule to the descending thin limb of the loop of Henle in the metanephros. It has a brush border epithelial morphology.
Identifier: GO:0072237
Parent terms: is a proximal tubule development; is a metanephric nephron tubule development
Child terms with annotated genes: metanephric proximal convoluted tubule development (1); metanephric proximal straight tubule development (1)
